# ichthyosis vulgaris

Organism: Mus musculus
Source: Rat Genome Database disease ontology annotations
Evidence codes: IAGP association of genotype and phenotype; ISO sequence orthology

An ichthyosis that has material basis in heterozygous mutation in the filaggrin gene (FLG) on chromosome 1q21 and is characterized by dead skin cells accumulate in thick, dry scales on your skin's surface.

Genes annotated directly (3):
- Brca2 (breast cancer 2, early onset): ISO from ClinVar PMID:17688236
- Flg (filaggrin): ISO from ClinVar PMID:16444271; ISO PMID:16444271; ISO from CTD PMID:17417636 | susceptibility, ISO from OMIM
- Lbr (lamin B receptor): IAGP from MouseDO

Identifier: DOID:1702
Synonyms: ichthyosis simplex; ichthyosis simplices
Parent terms: is a autosomal dominant disease; is a ichthyosis; is a Genetic Skin Diseases
